Compound: TRIMETREXATE
Species: Homo sapiens
Database: DGIdb

Targets (9):
- ABCB1 (ATP binding cassette subfamily B member 1): NCI
- BLM (BLM RecQ like helicase): DTC
- DHFR (dihydrofolate reductase): inhibitor; GuideToPharmacology, TEND, TdgClinicalTrial
- EHMT2 (euchromatic histone lysine methyltransferase 2): DTC
- KMT2A (lysine methyltransferase 2A): DTC
- MAPT (microtubule associated protein tau): DTC
- MEN1 (menin 1): DTC
- PDF (peptide deformylase, mitochondrial): TTD
- VDR (vitamin D receptor): DTC
